Organism: Bos taurus
Source: Gene Ontology annotations
Aspect: biological process
Evidence codes: IBA biological aspect of ancestor; IDA direct assay; IEA electronic annotation; ISS sequence or structural similarity

Genes annotated directly (4):
- GH1 (growth hormone 1): involved in, IDA (occurs in mammary gland epithelial cell; happens during lactation) PMID:9112130
- MRPS27 (mitochondrial ribosomal protein S27): involved in, IEA; ISS
- RHBDF1 (rhomboid 5 homolog 1): involved in, IEA; ISS
- IGF1 (insulin like growth factor 1): involved in, IDA (occurs in mammary gland epithelial cell; happens during lactation) PMID:9112130; IEA; IBA

Genes annotated directly: involved in, IEA (35):
- ANKRD45 (ankyrin repeat domain 45)
- ATAD5 (ATPase family AAA domain containing 5)
- BAP1 (BRCA1 associated deubiquitinase 1)
- BOP1 (BOP1 ribosomal biogenesis factor)
- BRAT1 (BRCA1 associated ATM activator 1)
- CDK5RAP3 (CDK5 regulatory subunit associated protein 3)
- CHRD (chordin)
- CITED2 (Cbp/p300 interacting transactivator with Glu/Asp rich carboxy-terminal domain 2)
- CNTNAP2 (contactin associated protein 2)
- CRK (CRK proto-oncogene, adaptor protein)
- CSF1R (colony stimulating factor 1 receptor)
- DDX41 (DEAD-box helicase 41)
- ERBB2 (erb-b2 receptor tyrosine kinase 2)
- FBXW8 (F-box and WD repeat domain containing 8)
- FOXC1 (forkhead box C1)
- IGFBP5 (insulin like growth factor binding protein 5)
- IL6ST (interleukin 6 cytokine family signal transducer)
- KANK1 (KN motif and ankyrin repeat domains 1)
- LARP1 (La ribonucleoprotein 1, translational regulator)
- LIFR (LIF receptor subunit alpha)
- MAP4K1 (mitogen-activated protein kinase kinase kinase kinase 1)
- MELK (maternal embryonic leucine zipper kinase)
- MVP (major vault protein)
- NELFB (negative elongation factor complex member B)
- NOG (noggin)
- PDK1 (pyruvate dehydrogenase kinase 1)
- POC1B (POC1 centriolar protein B)
- SACK1A (scaffolding CK1 anchoring protein A)
- SCRIB (scribble planar cell polarity protein)
- SIX2 (SIX homeobox 2)
- SLC20A1 (solute carrier family 20 member 1)
- TBCK (TBC1 domain containing kinase)
- THPO (thrombopoietin)
- TYK2 (tyrosine kinase 2)
- USPL1 (ubiquitin specific peptidase like 1)

Genes annotated directly: involved in, ISS; IEA (4):
SACK1D, USP13, ALKBH3, NAA60

Genes annotated directly: involved in, ISS (5):
ENPEP, MCM7, OGFOD1, UBE2L3, YPEL5

Further genes annotated to more specific terms (121):
ACE, AKNA, ARHGEF2, ARIH2, ATF2, ATF5, BGLAP, BLOC1S2, BMP10, BMP4, BMP7, BMPR2, CD180, CD19, CD34, CD40LG, CD70, CD79A, CEBPB, CER1, CLDN18, CLEC12B, CTPS1, DCT, DDR2,
DIPK2A, DIXDC1, DMRT1, EGR1, ELF4, EML1, EMP2, EPHB1, EREG, ERN1, ETV6, F2RL1, FAP, FERMT1, FGF10, FGF4, FGF7, FGL1, FIGNL1, FKBP1A, FKBP1B, GJA1, GPC3, HEATR1, HELLS,
HMGA2, HMGB1, ICAM3, ID2, IL17A, IL6, ITGB1BP1, KIF14, KLK8, KRT2, LOXL2, MEF2C, MEGF10, MIOS, MSN, MTSS1, MUS81, MUSTN1, NAA35, NDUFS2, NES, NF2, NFKBIZ, NKX3-1, NMB,
NOTCH1, NOX5, NPPC, NPR3, NR4A3, NRARP, NRBP1, NUMB, NUMBL, OR51E2, OSR1, OSR2, PCM1, PDGFRB, PLXNB2, PROK2, PTPRC, RASGRP1, RHBDF2, RNF43, SDR16C5, SHH, SIX3, SLC26A2, TBX2,
TEK, TGFB2, TGFBR1, THAP1, TNFSF18, TRIM3, TRIM71, TRNP1, TWIST1, VAV1, WNT1, WNT16, WNT2, WNT2B, WNT5A, WNT7B, XBP1, YAP1, YTHDF2, ZNRF3, ZPR1

GO term: cell population proliferation
The multiplication or reproduction of cells, resulting in the expansion of a cell population.
Identifier: GO:0008283
Parent terms: is a cellular process
Child terms with annotated genes: trophectodermal cell proliferation (1); growth plate cartilage chondrocyte proliferation (3); mesenchymal cell proliferation (7); glial cell proliferation (2); muscle cell proliferation (6); osteoblast proliferation (3); common myeloid progenitor cell proliferation (2); chondrocyte proliferation (4); germ cell proliferation (1); fibroblast proliferation (1); epithelial cell proliferation (38); myoblast proliferation (1); neural precursor cell proliferation (23); leukocyte proliferation (25); hair follicle cell proliferation (1); cell proliferation in bone marrow (1); stem cell proliferation (12); cell proliferation involved in kidney development (6); Leydig cell proliferation (1); cell proliferation involved in heart valve development (1)
